Gene set: hypersensitive to protein aggregation induced paralysis WBPhenotype:0001937
Species: Caenorhabditis elegans
Database: WormEnrichr library RNAi Phenotypes WormBase 2018
Set type: genes associated with a phenotype

Genes (25):
- hrdl-1 (E3 ubiquitin-protein ligase hrd-like protein 1)
- trxr-2 (putative glutathione reductase 2)
- fem-1 (Sex-determining protein fem-1)
- cul-2 (Cullin-2)
- skr-1 (Skp1-related protein)
- trxr-1 (Thioredoxin reductase 1;thioredoxin-disulfide reductase)
- ubr-5 (E3 ubiquitin-protein ligase UBR5)
- ubq-1 (Ubiquitin-related)
- sel-1 (S5 DRBM domain-containing protein)
- wdr-5.2 (WD repeat-containing protein wdr-5.2)
- cbp-1 (Protein cbp-1)
- chn-1 (E3 ubiquitin-protein ligase CHIP)
- trx-3 (protein-disulfide reductase)
- der-2 (Derlin-2)
- ned-8 (Ubiquitin-like protein NEDD8)
- cul-1 (Cullin-1)
- hsf-1 (Heat shock transcription factor hsf-1)
- smo-1 (Small ubiquitin-related modifier)
- dnj-27 (DnaJ homolog subfamily C member 10;Thioredoxin domain-containing protein)
- rbx-1 (RING-box protein 1)
- C17H11.6 (RBR-type E3 ubiquitin transferase)
- hsp-75 (Histidine kinase/HSP90-like ATPase domain-containing protein)
- aip-1 (AN1-type domain-containing protein)
- tsp-12 (Tetraspanin-12)
- cup-2 (Derlin-1)
